hypoactivity
Homo sapiens, Harmonizome dataset GeneRIF Biological Term Annotations

general reduced locomotor activity; reduced movement from one place to another or having a decreased state of activity (Mammalian Phenotype Ontology, MP_0001402)

Set type: biological term
Association: gene-biological term associations from literature-supported statements describing functions of genes
Measurement: association by literature curation

Genes (7):
- BDNF (brain derived neurotrophic factor)
- COMT (catechol-O-methyltransferase)
- DRD2 (dopamine receptor D2)
- GH1 (growth hormone 1)
- IGF1 (insulin like growth factor 1)
- IGFBP3 (insulin like growth factor binding protein 3)
- SLC6A4 (solute carrier family 6 member 4)
